Organism: Drosophila melanogaster
Source: FlyEnrichr library GO Biological Process GeneRIF Predicted zscore
Set type: genes predicted for the term from their co-expression with genes already linked to it

Genes (102):
- 5-HT1A (5-hydroxytryptamine (serotonin) receptor 1A)
- dac (dachshund)
- dnc (dunce)
- wit (wishful thinking)
- Rbfox1 (RNA-binding Fox protein 1)
- alphaSnap (alpha Soluble NSF attachment protein)
- sNPF (short neuropeptide F precursor)
- rl (rolled)
- Snap25 (Synaptosomal-associated protein 25kDa)
- Tace (tace)
- Eip93F (Ecdysone-induced protein 93F)
- Mef2 (Myocyte enhancer factor 2)
- Nlg2 (Neuroligin 2)
- shi (shibire)
- Galphao (G protein alpha subunit o)
- mGluR (metabotropic Glutamate Receptor)
- Shal (Shaker cognate l)
- Nep3 (Neprilysin 3)
- Lar (Leukocyte-antigen-related-like)
- Ten-a (Tenascin accessory)
- Plc21C (Phospholipase C at 21C)
- Hr38 (Hormone receptor-like in 38)
- Nrx-1 (Neurexin 1)
- AGO1 (Argonaute-1)
- Rbp (RIM-binding protein)
- Rab14 (Rab14)
- Gfrl (Glial cell line-derived neurotrophic family receptor-like)
- CaMKII (Calcium/calmodulin-dependent protein kinase II)
- pre-mod(mdg4)-AD (pre-mod(mdg4)-AD)
- PIP4K (Phosphatidylinositol 5-phosphate 4-kinase)
- tau (tau)
- shep (alan shepard)
- Appl (beta amyloid protein precursor-like)
- Tob (Transducer of ERBB2)
- Dh44-R1 (Diuretic hormone 44 receptor 1)
- Nep1 (Neprilysin 1)
- dlg1 (discs large 1)
- toy (twin of eyeless)
- Sema1a (Semaphorin 1a)
- Lis-1 (Lissencephaly-1)
- Schip1 (Schwannomin interacting protein 1)
- Hs3st-A (Heparan sulfate 3-O sulfotransferase-A)
- jeb (jelly belly)
- Dop1R1 (Dopamine 1-like receptor 1)
- Drep4 (DNA fragmentation factor-related protein 4)
- Lrp4 (LDL receptor related protein 4)
- CASK (CASK)
- pHCl-1 (pH-sensitive chloride channel 1)
- 2mit (2mit)
- Rab3 (Rab3)
- Rab4 (Rab4)
- RabX4 (RabX4)
- Cow (Carrier of Wingless)
- Atg1 (Autophagy-related 1)
- Rheb (Ras homolog enriched in brain)
- Sdc (Syndecan)
- Hr3 (Hormone receptor 3)
- cpo (couch potato)
- miple1 (midkine and pleiotrophin 1)
- Actbeta (Activin-beta)
- CRMP (Collapsin Response Mediator Protein)
- mei-P26 (meiotic P26)
- ey (eyeless)
- eIF4EHP (eukaryotic translation initiation factor 4E homologous protein)
- Zyx (Zyxin)
- Scgbeta (Sarcoglycan beta)
- nSyb (neuronal Synaptobrevin)
- cmpy (crimpy)
- Dscam2 (Down syndrome cell adhesion molecule 2)
- rk (rickets)
- chn (charlatan)
- Ace (Acetylcholine esterase)
- ctp (cut up)
- FMRFaR (FMRFamide Receptor)
- 5-HT2B (5-hydroxytryptamine (serotonin) receptor 2B)
- Aplip1 (APPL-interacting protein 1)
- elav (embryonic lethal abnormal vision)
- Pka-C1 (Protein kinase, cAMP-dependent, catalytic subunit 1)
- Suv3 (Suv3 helicase)
- Pur-alpha (Purine-rich binding protein-alpha)
- Sema2b (Semaphorin 2b)
- brp (bruchpilot)
- Lgr1 (Leucine-rich repeat-containing G protein-coupled receptor 1)
- elB (elbow B)
- tow (target of wingless)
- Eip75B (Ecdysone-induced protein 75B)
- Hs3st-B (Heparan sulfate 3-O sulfotransferase-B)
- fwe (flower)
- 14-3-3zeta (14-3-3zeta)
- Rtnl1 (Reticulon-like1)
- Nlg3 (Neuroligin 3)
- Alk (Anaplastic lymphoma kinase)
- Sxl (Sex lethal)
- Ddc (Dopa decarboxylase)
- rut (rutabaga)
- Oamb (Octopamine receptor in mushroom bodies)
- robo3 (roundabout 3)
- Syt4 (Synaptotagmin 4)
- sr (stripe)
- emc (extra macrochaetae)
- unc-104 (uncoordinated-104)
- hook (hook)

Gene list: ribonucleotide metabolic process (GO:0009259)
